Organism: Homo sapiens
Source: miEAA, Published cell specific mature

microRNAs (1):
hsa-miR-424-5p

microRNA set: Preadipocyte
